Regulator: mmu-miR-674-3p
Species: Mus musculus
Database: RegNetwork

Targets (29):
Onecut2, Nherf2, Net1, Rnf146, Taok1, Bicd2, Fut1, Brsk1, Rnf144a, Pdcd11, Epc1, Tanc2, Hnrnph2, Syt9, Lrrc4, Rbbp6, Larp4b, Rpgrip1l, Ipo4, Armc8, Rtcb, Atp6v0b, Ago1, Ckap4, Gpbp1l1,
Med10, Ciita, Rfx3, Fam168b
